Organism: Homo sapiens
Source: DisGeNET, curated associations
Class: Neoplastic Process

Associated genes (8):
- RELA (RELA proto-oncogene, NF-kB subunit): score 0.50; ORPHANET; 1 papers
- ZFTA (zinc finger translocation associated): score 0.50; ORPHANET; 1 papers
- EPHB2 (EPH receptor B2): score 0.32; CTD; 1 papers
- GDNF (glial cell derived neurotrophic factor): score 0.31; CTD; 1 papers
- RAB3A (RAB3A, member RAS oncogene family): score 0.30; CTD; 1 papers
- BCL7C (BAF chromatin remodeling complex subunit BCL7C): score 0.30; CTD; 1 papers
- ZNF668 (zinc finger protein 668): score 0.30; CTD; 1 papers
- RTBDN (retbindin): score 0.30; CTD; 1 papers

Disease: Ependymoma
UMLS: C0014474
